Transcription factor: USF2 (upstream transcription factor 2, c-fos interacting)
Species: Homo sapiens
Database: ChEA3 tissue library, hematopoietic
Content: genes co-expressed with the factor in samples of this tissue

Co-expressed genes (300):
ANAPC2 TMEM259 CIC INPPL1 ARHGEF1 NOP53 GRK2 PPP1R9B CLASRP DCAF15 SUN2 PRR12 PNPLA2 LRCH4 CSNK1G2 ARHGAP45 ARHGAP4 REXO1 MAPK8IP3 PKN1 PPP1R12C ABHD17A TLE5 PBX2 PARP10
NEURL4 DNM2 FBRS NCOR2 TSC22D4 SBF1 LENG8 CLCN7 INTS1 HDAC10 ATXN2L ZNF316 SNRNP70 HNRNPL ZNF865 RP11-958N24.1 RALY DGKZ MTA1 KLF16 MARK2 PPP6R1 SRRM2 RASGRP2 RASAL3
NDOR1 BAG6 SF3A2 SH3BP1 PRRC2A TELO2 HNRNPUL1 SBNO2 LMF2 ZNF598 U2AF2 CSK PKD1P1 CICP14 AKT1 FMNL1 ATXN7L3 ZDHHC8 RAPGEF1 PLEKHM2 RP11-1212A22.1 NELFB PFKL ARHGAP33 GNB2
CYBA KDM5C CAPN15 ARHGDIA CHMP4B SCAF1 SF1 ZMIZ2 INO80E OGFR MYH9 SIPA1 GMIP BRD2 LIMD2 FBXL19 MAZ SPI1 EFHD2 SEPTIN9 TP53I13 ARHGEF2 FURIN TGFB1 H1-10
UBALD1 EHBP1L1 KIFC2 TNK2 KMT2D PIEZO1 MBD6 GNAI2 CNOT3 SDF4 RNF166 PNPLA6 ZNF768 MIB2 NUMA1 GRK6 WAS MGAT4B NBEAL2 CHPF2 JUNB PLXNB2 MYO9B PCNX3 BTBD2
ABHD16B DPP7 PITPNM1 RAB35 RAB5C CCDC88B ACTN4 DDX39B FZR1 USP19 LTB4R2 TYK2 SART1 ACAP3 FLNA GSK3A PLXND1 KCNAB2 ACADVL HSF1 PREX1 RIN3 APH1A ERF ARFGAP1
TBC1D9B FBRSL1 MAP7D1 MAN2B1 WDTC1 SENP3 GRINA CHD3 ARHGEF18 ZBTB7B ACIN1 TRAF7 AKAP17A CORO1B CEP131 SCRIB ATP2A3 HLA-B GRAMD4 ARL8A CORO1A LSM14B STAT6 MYO15B SLC38A10
RPS6KA4 ISY1-RAB43 MBOAT7 DLST PPAN-P2RY11 UNC93B1 ARAP1 RPL23AP42 RHOT2 HNRNPUL2-BSCL2 UNC13D IMPDH1 KMT2B ZYX RNASET2 IER2 EEF2 ABCA7 POLR2A MIDN RNPEPL1 DAZAP1 MID1IP1 SH2B1 PTPN23
RBM42 JUND MEF2D DOT1L TEPSIN NPEPL1 RPS2P5 CTSZ MAP3K11 LEMD2 GNB1 TRAPPC14 MLLT6 FAM53B ZC3H3 CTC-281F24.5 CAPN1 MYO1G TMEM102 RP4-816N1.8 STRN4 TNRC18 SH3BP5L RP4-583P15.15 CPSF1
ESRRA SYMPK RPS2 HMG20B ABCD1 LAMP1 TCIRG1 PTBP1 SYNGAP1 SSBP4 SCYL1 KLF13 MAF1 SLC75A1 PPP1R15A EIF4H FBXW5 MYO18A ATP13A1 IRAK1 CLPTM1 ZNF787 CARD9 GANAB ZNF777
WDR81 TUBGCP6 CCDC106 KHSRP CYTH1 MAFK NRROS RPL28 RARA PCBP1 MGAT1 WASH5P GTPBP6 RAB40C AMDHD2 DDX54 ELF4 PLCB2 MAPKAPK2 PGAP6 CBX4 NAPRT PWWP2B EMD SPPL2B
ILF3 TTYH3 FLII CLSTN1 LASP1 PACS1 YKT6 PPP6R2 AP3D1 PPP1R18 SH3GLB2 NUP210 MTA2 AC005943.2 DNAJB2 DLG4 ZNF628 ARRB2 NSMF RP11-343C2.11 PIM3 MTCH1 PHRF1 UBTF HLA-C
